Dursun-Ozgul neurodevelopmental syndrome
Homo sapiens, Alliance of Genome Resources disease annotations

An autosomal recessive intellectual developmental disorder characterized by varying degrees of developmental disability, epilepsy, and movement disorders that has material basis in homozygous mutation in the ELFN1 gene on chromosome 7p22.

Identifier: DOID:0070792
Synonyms: DONDS
Parent terms: is a autosomal recessive intellectual developmental disorder
Evidence codes: IAGP association of genotype and phenotype

Associated genes (1):
- ELFN1 (extracellular leucine rich repeat and fibronectin type III domain containing 1): implicated, IAGP
